Organism: Homo sapiens
Source: Rat Genome Database disease ontology annotations
Evidence codes: IAGP association of genotype and phenotype

Genes annotated directly (1):
- PSMC5 (proteasome 26S subunit, ATPase 5): IAGP from ClinVar; IAGP from OMIM; IAGP from ClinVar PMID:25741868; 1 more

Disease: Yu-Kury neurodevelopmental syndrome
An autosomal dominant intellectual developmental disorder characterized by developmental delay, speech delay, motor delay, and intellectual disability that has material basis in heterozygous mutation in the PSMC5 gene on chromosome 12q23.
Identifier: DOID:0070695
Parent terms: is a autosomal dominant intellectual developmental disorder
